GO term: regulation of microvillus assembly
Species: Xenopus tropicalis
Database: Gene Ontology annotations
Description: A process that modulates the formation of a microvillus.
Identifier: GO:0032534
Parent terms: is a regulation of microvillus organization; is a regulation of plasma membrane bounded cell projection assembly
Regulates: regulates microvillus assembly
Aspect: biological process
Evidence codes: IBA biological aspect of ancestor

Genes annotated directly (1):
- podxl (podocalyxin like): involved in, IBA
